transcription factor TFIIH holo complex
Homo sapiens, Gene Ontology annotations

A complex that is capable of kinase activity directed towards the C-terminal Domain (CTD) of the largest subunit of RNA polymerase II and is essential for initiation at RNA polymerase II promoters in vitro. It is composed of the core TFIIH complex and the TFIIK complex.

Identifier: GO:0005675
Synonyms: cyclin-dependent protein kinase activating kinase holoenzyme complex; holo TFIIH complex
Parent terms: is a nuclear cyclin-dependent protein kinase holoenzyme complex; is a carboxy-terminal domain protein kinase complex; is a RNA polymerase II transcription regulator complex; part of RNA polymerase II, holoenzyme
Child terms with annotated genes: core TFIIH complex portion of holo TFIIH complex (4); transcription factor TFIIK complex (3)
Aspect: cellular component
Evidence codes: IBA biological aspect of ancestor; IDA direct assay; IEA electronic annotation; IPI physical interaction; NAS non-traceable author statement; TAS traceable author statement

Genes annotated directly (11):
- GTF2H3 (general transcription factor IIH subunit 3): part of, IPI PMID:15220921; IDA PMID:9852112; IBA
- GTF2H5 (general transcription factor IIH subunit 5): part of, IPI PMID:15220921; IBA
- GTF2H4 (general transcription factor IIH subunit 4): part of, IPI PMID:15220921; IDA PMID:9852112; IBA
- ERCC3 (ERCC excision repair 3, TFIIH core complex helicase subunit): part of, IPI PMID:15220921; TAS PMID:7663514; IDA PMID:9852112; IBA
- CDK7 (cyclin dependent kinase 7): part of, IPI PMID:15220921; IDA PMID:9852112; IEA
- GTF2H2 (general transcription factor IIH subunit 2): part of, IPI PMID:15220921; IDA PMID:9852112
- MNAT1 (MNAT1 component of CDK activating kinase): part of, IPI PMID:15220921; IDA PMID:9852112; IEA; IBA
- MMS19 (MMS19 cytosolic iron-sulfur assembly component): part of, NAS PMID:11279242
- CCNH (cyclin H): part of, IPI PMID:15220921; IDA PMID:9852112
- GTF2H1 (general transcription factor IIH subunit 1): part of, IPI PMID:15220921; IDA PMID:9852112; IBA
- ERCC2 (ERCC excision repair 2, TFIIH core complex helicase subunit): part of, IPI PMID:15220921; TAS PMID:7663514; IDA PMID:9852112

Further genes annotated to more specific terms (1):
- GTF2H2C (GTF2H2 family member C)
